Organism: Homo sapiens
Source: Harmonizome dataset GO Biological Process Annotations 2015
Set type: biological process

Genes (155):
ADM, SRD5A1, UGT2B7, CORIN, IYD, RDH5, AKR1C3, CYP1A1, ANPEP, RPE65, CPE, SAFB, DGAT1, ASMT, SRD5A3, SCG5, ALDH1A1, AANAT, AKR1C1, SRD5A2, UGT1A3, STAT5B, CYP26A1, FDX2, HSD17B12,
TPO, KLK6, LRAT, CTSG, ACE2, SGPL1, CTSZ, ALDH8A1, TIPARP, DIO1, WNT4, DHRS3, ERO1B, DUOX2, HTT, CACNA1H, AFP, CYP11B1, STAR, AGT, PCSK2, STARD5, RDH10, FOXE1, DIO3,
RDH8, FURIN, CYP3A4, CACNA1A, SHH, HFE, ADH7, CMA1, TG, CYP26C1, HSD17B6, HSD17B4, CHST9, RDH11, DHRS9, SCARB1, DGAT2, SULT1E1, DDO, UGT1A7, STARD3, GCNT4, TTR, REN, FSHB,
ADH4, BCO1, DUOX1, MME, RDH12, PRLHR, PCSK6, HSD17B3, HSD17B11, SDR16C5, SCPEP1, ECE1, UGT1A8, LHB, HSD3B1, PDGFRA, ATP6AP2, AKR1C4, NR5A1, ECE2, PCSK5, CHST8, ESR1, PPARGC1A, SULT1B1,
BCO2, PCSK7, CPQ, BACE2, AWAT2, FDX1, AKR1D1, PLEKHA1, HSD3B2, ALDH1A2, IDE, HSD17B8, UGT1A9, CYP17A1, STRA6, CYP26B1, CRABP2, CYP11B2, FDXR, RBP4, HSD17B7, MED1, HSD17B1, CYP21A2, CYP1B1,
SLC5A5, CGA, ACE, CPA3, PTPN11, DIO2, GHRHR, UGT1A1, AKR1C2, DHRS2, CYP19A1, COMT, NGF, PCSK1, CRHBP, UGT2B4, UGT2B11, POMC, ALDH9A1, TSHB, PCSK1N, CRYM, CYP11A1, ENPEP, ALDH1A3,
RETSAT, SULT1A1, FOXA1, AKR1B1, LEP

Gene list: hormone metabolic process
The chemical reactions and pathways involving any hormone, naturally occurring substances secreted by specialized cells that affects the metabolism or behavior of other cells possessing functional receptors for the hormone. (Gene Ontology, GO_0042445)
Link: http://amigo.geneontology.org/amigo/term/GO:0042445
